# Babesiosis

Organism: Homo sapiens
Source: DisGeNET, all sources
Class: Disease or Syndrome

Score below 0.1, mostly text-mined (11):
ALB GPT HP KNG1 NFYA POLA1 CCL2 UMOD HAP1 PRDX5 HAVCR1

UMLS: C0004576
